Gene list: hsa-miR-328
Species: Homo sapiens
Database: Harmonizome dataset TargetScan Predicted Conserved microRNA Targets
Description: microRNA 328. microRNAs (miRNAs) are short (20-24 nt) non-coding RNAs that are involved in post-transcriptional regulation of gene expression in multicellular organisms by affecting both the stability and translation of mRNAs. miRNAs are transcribed by RNA polymerase II as part of capped and polyadenylated primary transcripts (pri-miRNAs) that can be either protein-coding or non-coding. The primary transcript is cleaved by the Drosha ribonuclease III enzyme to produce an approximately 70-nt stem-loop precursor miRNA (pre-miRNA), which is further cleaved by the cytoplasmic Dicer ribonuclease to generate the mature miRNA and antisense miRNA star (miRNA*) products. The mature miRNA is incorporated into a RNA-induced silencing complex (RISC), which recognizes target mRNAs through imperfect base pairing with the miRNA and most commonly results in translational inhibition or destabilization of the target mRNA. The RefSeq represents the predicted microRNA stem-loop. [provided by RefSeq, Sep 2009] (NCBI Entrez Gene Database, 442901)
Link: http://www.targetscan.org/cgi-bin/targetscan/vert_70/targetscan.cgi?mirg=hsa-miR-328
Set type: microRNA
Association: target gene-microRNA associations predicted using conserved miRNA seed sequences
Measurement: association by computational motif search

Genes (206):
RBM4, EDARADD, DNAJC18, ARPP19, CHP2, PGM2, FOXS1, KLHL42, NR3C1, PIGA, EIF4EBP1, USP37, TCF7L2, APOC2, LNX2, CHST7, MAP3K20, ADNP, RGL2, TMEM229A, CTNNBIP1, RWDD2B, PRPSAP2, ARL6IP1, TESK2,
ERMP1, FAXC, PGM5, LHFPL2, ATOSB, MIB1, DYNC1I1, HPCAL4, CREBL2, PARP16, NXPH3, TRAPPC6B, BARHL1, FAXDC2, LGR4, ZC3H12B, TGFB2, MAN1C1, ULK2, SRXN1, ESCO1, EN2, FOXO4, KAT6B, PIM1,
HIC1, RBFOX1, CNOT2, MN1, CLDN19, YWHAZ, RSBN1L, CA3, UBFD1, EDC3, CNR1, PTPN9, PHC3, TLE1, SORL1, ETV6, SLITRK3, PEF1, MAP3K9, H2AX, RNF123, FAM199X, NRG2, RANBP10, BLTP3A,
ENKD1, PTPRF, WASF2, MYO19, CLEC18C, SNRK, SUMO3, PLEKHA6, MAGI1, IGF1R, H4C4, WDR26, SLC7A6, TTYH3, TSC1, KCNMA1, VSIG4, SOX11, STT3A, HAPLN1, CCDC88A, NF2, PRRC1, MFHAS1, RS1,
CHTF8, SPECC1L, MTCL2, NFATC4, NEXN, PODNL1, CITED2, SMC1A, SLC27A4, TMEM64, GTPBP2, ACSS2, ESRP1, H4C13, TOX4, BLTP2, CD46, SELENON, ITGA5, MICALL1, ANKRD40, PADI2, TMEM248, SYNGAP1, CELSR2,
SHKBP1, MMP16, ZNF436, SDK2, PREX1, MYOG, STXBP5L, RBM14, BCL9L, HM13, ARHGEF17, LNPK, KCNQ5, CTIF, SLA2, HAP1, NEXMIF, QTMAN, SPOPL, FZD7, PPP2R5D, XKR7, CPT1A, ARFIP2, PCDH19,
RASGRP2, MAZ, RAD23B, ZNF697, SIX4, MNT, SLC2A1, RPP14, TMEM132B, SHANK3, ST3GAL3, CNNM1, SUSD6, SCN2B, SLC30A8, ZNF618, IGDCC4, FGD1, TNRC6B, PRDM16, FBXO41, ESRRA, NUMBL, KDM6B, GSG1L,
WDTC1, EPB41L1, IP6K1, INO80D, PAK6, GOSR1, LMOD1, RLIM, FGF11, MAP2K7, ZBTB4, RNF40, TP53INP1, NRIP1, FZD3, VGLL4, RORA, JADE2, NUFIP2, RBM8A, NOL4L, LPP, ANKRD52, NR2C2, KSR2,
NHSL3, ANK1, CACNG2, MBNL3, CTNS, LIMD1
